Organism: Arabidopsis thaliana
Source: Gene Ontology annotations
Aspect: biological process
Evidence codes: IBA biological aspect of ancestor; IMP mutant phenotype

Genes annotated directly (2):
- AZG1 (AZA-guanine resistant1): involved in, IMP PMID:19121308; IBA
- AZG2 (Xanthine/uracil permease family protein): involved in, IMP PMID:19121308; IBA

Further genes annotated to more specific terms (2):
NAT12 PDE135

GO term: guanine transport
The directed movement of guanine, 2-amino-6-hydroxypurine, into, out of or within a cell, or between cells, by means of some agent such as a transporter or pore.
Identifier: GO:0015854
Parent terms: is a purine nucleobase transport
Child terms with annotated genes: guanine transmembrane transport (2)
